# cell morphogenesis (GO:0000902)

Organism: Danio rerio
Source: FishEnrichr library GO Biological Process 2018
Set type: genes annotated to a Gene Ontology biological process

Genes (46):
rhobtb2a, si:dkey-30c15, cxcl12b, cdh10a, capzb, cap2, cdh2, cap1, nckap1, cdh12a, tagln2, cdh19, nckap1l, cyfip2, cdh15, akap12b, rac3b, cdh17, cdh28, cdh31, vangl2, cxcl12a, rac3a, cdh27, cdh4,
cdh18b, cdh26, LOC100329245, fryb, fryl, frya, cdh18a, cxcr4a, cdh16, cyfip1, si:dkey-263f15, cdh11, rhobtb2b, rhobtb1, cdh1, cdh7a, cdh8, cdh6, ttn.2, cdh5, cdh13
